Relations of Homo sapiens RRP1B in curated interaction databases, through Pathway Commons

RRP1B interacts with AATF (BioGRID) [PMID 31363146]; ABCE1 (BioGRID) [PMID 25659154]; ABCF1 (IntAct) [PMID 20926688]; ABT1 (BioGRID) [PMID 33961781]; ACE2 (BioGRID) [PMID 36057605]; ACIN1 (IntAct) [PMID 20926688]; ADARB1 (BioGRID) [PMID 33961781]; ALDH18A1 (IntAct) [PMID 20926688]; ALYREF (IntAct/BioGRID) [PMID 19710015]; ANAPC7 (IntAct) [PMID 20926688]; ANLN (BioGRID) [PMID 31586073]; ANOS1 (BioGRID) [PMID 33961781]; APEX1 (BioGRID) [PMID 34079125]; APOA1 (IntAct/BioGRID) [PMID 15174051]; ARHGAP24 (BioGRID) [PMID 36168627]; ARID5B (IntAct) [PMID 20926688]; ARMC8 (BioGRID) [PMID 29911972]; ASNS (IntAct) [PMID 20926688]; ATAD3A (IntAct) [PMID 20926688]; ATG4B (BioGRID) [PMID 35271311]; ATP1A1 (BioGRID) [PMID 35681168]; AURKAIP1 (IntAct/BioGRID) [PMID 29568061]; BAG6 (IntAct/BioGRID) [PMID 26496610]; BAZ1B (IntAct/BioGRID) [PMID 20926688, 24981860]; BET1 (IntAct/BioGRID) [PMID 29568061].
RRP1B interacts with BIRC3 (BioGRID) [PMID 30948266]; BMS1 (IntAct) [PMID 20926688]; BOP1 (IntAct) [PMID 20926688]; BRD3 (BioGRID) [PMID 30554943]; BRD4 (BioGRID) [PMID 30554943, 31239290]; BRIX1 (IntAct) [PMID 20926688]; BTAF1 (IntAct) [PMID 20926688]; BUB1 (IntAct) [PMID 20926688]; BUB3 (IntAct) [PMID 20926688]; BYSL (IntAct) [PMID 20926688]; C1QBP (IntAct) [PMID 19710015, 20926688]; C1orf35 (BioGRID) [PMID 24981860]; CAD (IntAct) [PMID 20926688]; CALCOCO2 (BioGRID) [PMID 33545068]; CAPRIN1 (IntAct) [PMID 20926688]; CAPZA1 (IntAct) [PMID 20926688]; CASP3 (IntAct) [PMID 20040599]; CBX1 (IntAct/BioGRID) [PMID 26496610]; CBX5 (IntAct/BioGRID) [PMID 19710015, 25092915]; CBX6 (BioGRID) [PMID 33961781]; CCDC137 (BioGRID) [PMID 33961781]; CCDC8 (BioGRID) [PMID 24711643]; CCNF (BioGRID) [PMID 33729478, 36114006]; CCNL1 (IntAct) [PMID 20926688]; CCT2 (IntAct) [PMID 20926688].
RRP1B interacts with CCT6A (IntAct) [PMID 20926688]; CD6 (BioGRID) [PMID 33961781]; CDC14A (BioGRID) [PMID 28675297]; CDC14B (IntAct/BioGRID) [PMID 27880917]; CDC34 (BioGRID) [PMID 29564676]; CDC73 (IntAct) [PMID 20926688]; CDCA8 (IntAct) [PMID 19710015]; CDK1 (IntAct) [PMID 20926688]; CDK11B (IntAct) [PMID 20926688]; CDK7 (IntAct/BioGRID) [PMID 29568061]; CDKL2 (IntAct/BioGRID) [PMID 32707033]; CDKN2A (IntAct) [PMID 20926688]; CDS2 (IntAct) [PMID 20926688]; CEBPZ (IntAct) [PMID 20926688]; CENPA (BioGRID) [PMID 34079125]; CENPV (IntAct) [PMID 20926688]; CEP63 (IntAct) [PMID 35709258]; CFL1 (IntAct) [PMID 20926688]; CFTR (IntAct) [PMID 36012204]; CHD1 (IntAct) [PMID 20926688]; CHD3 (BioGRID) [PMID 28977666]; CHD4 (IntAct/BioGRID) [PMID 20926688, 28977666]; CIAO1 (IntAct) [PMID 20926688]; CIT (BioGRID) [PMID 31586073]; CKB (IntAct) [PMID 20926688].
RRP1B interacts with CLEC16A (BioGRID) [PMID 36538041]; CLINT1 (IntAct) [PMID 20926688]; CLK3 (BioGRID) [PMID 33961781]; CLSTN1 (BioGRID) [PMID 33961781]; CLTC (IntAct) [PMID 20926688]; CNTNAP4 (IntAct) [PMID 20926688]; COIL (IntAct) [PMID 20926688]; COPA (IntAct) [PMID 20926688]; COPB1 (IntAct) [PMID 20926688]; COPG1 (IntAct) [PMID 20926688]; CPSF7 (IntAct) [PMID 20926688]; CSE1L (IntAct) [PMID 20926688]; CSNK1A1 (IntAct) [PMID 20926688]; CSNK1D (BioGRID) [PMID 24981860]; CSNK2A1 (IntAct/BioGRID) [PMID 22113938]; CSNK2A2 (IntAct/BioGRID) [PMID 23455922, 32707033]; CSNK2B (BioGRID) [PMID 35271311]; CTBP1 (IntAct) [PMID 31041561]; CTCF (IntAct/BioGRID) [PMID 30021884]; CTNND1 (IntAct) [PMID 20926688]; CTTN (BioGRID) [PMID 24981860]; CUBN (IntAct/BioGRID) [PMID 19710015]; CUL3 (IntAct/BioGRID) [PMID 21145461]; CUL7 (BioGRID) [PMID 24711643]; CYP51A1 (IntAct) [PMID 20926688].
RRP1B interacts with DCAF13 (BioGRID) [PMID 24981860]; DCAF8L2 (BioGRID) [PMID 35487060]; DCPS (BioGRID) [PMID 29478914]; DDA1 (BioGRID) [PMID 37689310]; DDRGK1 (BioGRID) [PMID 32807901]; DDX18 (IntAct/BioGRID) [PMID 20926688, 24981860]; DDX21 (IntAct/BioGRID) [PMID 19710015, 20926688, 33961781]; DDX23 (IntAct/BioGRID) [PMID 20926688, 34079125]; DDX24 (IntAct) [PMID 20926688]; DDX27 (IntAct) [PMID 20926688]; DDX31 (IntAct) [PMID 20926688]; DDX39A (IntAct) [PMID 20926688]; DDX3X (IntAct) [PMID 20926688]; DDX46 (IntAct) [PMID 20926688]; DDX47 (IntAct) [PMID 19710015, 20926688]; DDX5 (IntAct) [PMID 20926688]; DDX50 (IntAct) [PMID 20926688]; DDX52 (IntAct/BioGRID) [PMID 20926688, 24981860]; DDX54 (IntAct) [PMID 20926688]; DDX56 (IntAct/BioGRID) [PMID 20926688, 24981860]; DGCR8 (BioGRID) [PMID 33961781]; DHCR7 (IntAct) [PMID 20926688]; DHX15 (IntAct) [PMID 20926688]; DHX30 (IntAct) [PMID 20926688]; DHX37 (IntAct) [PMID 20926688].
RRP1B interacts with DHX40 (BioGRID) [PMID 34079125]; DIS3 (IntAct) [PMID 20926688]; DKC1 (IntAct) [PMID 20926688]; DNAJA1 (IntAct) [PMID 20926688]; DNAJC1 (BioGRID) [PMID 33957083]; DNAJC2 (BioGRID) [PMID 33957083]; DNAJC9 (IntAct/BioGRID) [PMID 19710015, 33957083]; DNTTIP2 (IntAct) [PMID 20926688]; DOT1L (BioGRID) [PMID 35850772]; DPM1 (IntAct) [PMID 20926688]; DRG1 (BioGRID) [PMID 35271311]; DYNLL1 (IntAct) [PMID 20926688]; E2F1 (IntAct) [PMID 20040599]; EBNA1BP2 (IntAct) [PMID 20926688]; ECT2 (BioGRID) [PMID 31586073]; EDC4 (IntAct) [PMID 20926688]; EEF1A1 (IntAct) [PMID 20926688]; EEF2 (IntAct) [PMID 20926688]; EFTUD2 (IntAct/BioGRID) [PMID 20926688, 28515276]; EIF2AK2 (IntAct/BioGRID) [PMID 20926688, 32707033]; EIF4A1 (IntAct) [PMID 20926688]; EIF4A3 (IntAct) [PMID 20926688]; EIF4G2 (IntAct) [PMID 20926688]; EIF6 (IntAct/BioGRID) [PMID 20926688, 34079125]; ELAVL1 (IntAct/BioGRID) [PMID 19322201, 20926688].
RRP1B interacts with EMD (IntAct) [PMID 20926688]; EPB41L2 (BioGRID) [PMID 24981860]; ERH (IntAct) [PMID 19710015]; ESF1 (IntAct) [PMID 20926688]; ESR1 (IntAct/BioGRID) [PMID 21182205, 31527615]; ESR2 (IntAct/BioGRID) [PMID 21182203, 29509190]; EXOSC10 (IntAct) [PMID 20926688]; EXOSC3 (IntAct) [PMID 20926688]; EXOSC4 (BioGRID) [PMID 33961781]; FAM98A (BioGRID) [PMID 24981860]; FANCI (IntAct) [PMID 20926688]; FARSA (IntAct) [PMID 20926688]; FASN (IntAct) [PMID 20926688]; FBL (IntAct/BioGRID) [PMID 20926688, 29568061, 34079125]; FBXW7 (BioGRID) [PMID 33658012]; FGF13 (BioGRID) [PMID 33961781]; FGFBP1 (BioGRID) [PMID 33961781]; FLNC (IntAct) [PMID 20926688]; FOXO1 (BioGRID) [PMID 36964488]; FTSJ3 (IntAct) [PMID 20926688]; FZR1 (BioGRID) [PMID 33306668]; G3BP1 (IntAct) [PMID 34901782]; G3BP2 (IntAct) [PMID 34901782]; GCLM (IntAct) [PMID 20926688]; GCN1 (IntAct) [PMID 20926688].
RRP1B interacts with GEMIN4 (IntAct) [PMID 20926688]; GEMIN5 (IntAct) [PMID 20926688]; GLDC (BioGRID) [PMID 34244482]; GNL2 (IntAct) [PMID 20926688]; GNL3 (IntAct) [PMID 20926688]; GPATCH4 (IntAct) [PMID 20926688]; GRB7 (BioGRID) [PMID 34718347]; GRSF1 (BioGRID) [PMID 32877691]; GRWD1 (IntAct/BioGRID) [PMID 20926688, 37689310]; GSK3A (BioGRID) [PMID 27684187]; GSK3B (IntAct/BioGRID) [PMID 32707033]; GTF3C1 (IntAct) [PMID 20926688]; GTF3C3 (IntAct) [PMID 20926688]; GTF3C5 (IntAct) [PMID 20926688]; GTPBP4 (IntAct/BioGRID) [PMID 20926688, 24981860]; H1-1 (BioGRID) [PMID 33961781]; H1-10 (IntAct/BioGRID) [PMID 19710015, 20926688]; H1-4 (BioGRID) [PMID 33961781]; H2AC4 (BioGRID) [PMID 27248496]; H2AC8 (BioGRID) [PMID 27248496]; H3-3A (BioGRID) [PMID 36089195]; H3-3B (BioGRID) [PMID 36089195]; H3C1 (IntAct/BioGRID) [PMID 29568061, 36089195]; H3C10 (IntAct/BioGRID) [PMID 29568061, 36089195]; H3C11 (IntAct/BioGRID) [PMID 29568061, 36089195].
RRP1B interacts with H3C12 (IntAct/BioGRID) [PMID 29568061, 36089195]; H3C2 (IntAct/BioGRID) [PMID 29568061, 36089195]; H3C3 (IntAct/BioGRID) [PMID 29568061, 36089195]; H3C4 (IntAct/BioGRID) [PMID 29568061, 36089195]; H3C6 (IntAct/BioGRID) [PMID 29568061, 36089195]; H3C7 (IntAct/BioGRID) [PMID 29568061, 36089195]; H3C8 (IntAct/BioGRID) [PMID 29568061, 36089195]; H4C1 (IntAct/BioGRID) [PMID 19710015, 30804502]; H4C11 (IntAct/BioGRID) [PMID 19710015, 30804502]; H4C12 (IntAct/BioGRID) [PMID 19710015, 30804502]; H4C13 (IntAct/BioGRID) [PMID 19710015, 30804502]; H4C14 (IntAct/BioGRID) [PMID 19710015, 30804502]; H4C15 (IntAct/BioGRID) [PMID 19710015, 30804502]; H4C16 (IntAct/BioGRID) [PMID 19710015, 30804502]; H4C2 (IntAct/BioGRID) [PMID 19710015, 30804502]; H4C3 (IntAct/BioGRID) [PMID 19710015, 30804502]; H4C4 (IntAct/BioGRID) [PMID 19710015, 30804502]; H4C5 (IntAct/BioGRID) [PMID 19710015, 30804502]; H4C6 (IntAct/BioGRID) [PMID 19710015, 30804502]; H4C8 (IntAct/BioGRID) [PMID 19710015, 30804502]; H4C9 (IntAct/BioGRID) [PMID 19710015, 30804502]; HDGF (IntAct/BioGRID) [PMID 21907836]; HEATR1 (IntAct) [PMID 20926688]; HEATR3 (BioGRID) [PMID 33961781]; HNRNPA0 (IntAct) [PMID 20926688].
RRP1B interacts with HNRNPA1 (IntAct/BioGRID) [PMID 19710015, 26186194]; HNRNPH1 (IntAct) [PMID 20926688]; HNRNPM (IntAct) [PMID 20926688]; HNRNPU (IntAct/BioGRID) [PMID 20926688, 26496610]; HNRNPUL1 (IntAct) [PMID 19710015]; HOXA5 (BioGRID) [PMID 24981860]; HP1BP3 (IntAct) [PMID 20926688]; HSDL1 (IntAct) [PMID 20926688]; HSPA1A (IntAct/BioGRID) [PMID 20926688, 32687490]; HSPA1B (IntAct/BioGRID) [PMID 20926688, 32687490]; HSPA7 (BioGRID) [PMID 32687490]; HSPA8 (IntAct/BioGRID) [PMID 20926688, 27684187]; HSPA9 (IntAct) [PMID 20926688]; HSPB1 (IntAct) [PMID 20926688]; IFI16 (BioGRID) [PMID 25693804, 31665637]; IFRD2 (IntAct) [PMID 20926688]; IGF2BP2 (IntAct) [PMID 20926688]; IGKV2D-40 (IntAct) [PMID 19710015]; ILF2 (BioGRID) [PMID 26186194]; ILF3 (IntAct/BioGRID) [PMID 19710015, 29395067, 33961781]; IMP3 (IntAct) [PMID 20926688]; IMP4 (IntAct) [PMID 20926688]; INTS12 (IntAct) [PMID 20926688]; IPO5 (IntAct) [PMID 20926688]; IPO9 (IntAct) [PMID 20926688].
RRP1B interacts with ISG20L2 (IntAct) [PMID 20926688]; ITGAD (IntAct) [PMID 19710015]; JUN (IntAct) [PMID 25609649]; KCNK3 (IntAct) [PMID 36012204]; KHDRBS1 (IntAct) [PMID 20926688]; KHSRP (IntAct) [PMID 20926688]; KIF14 (BioGRID) [PMID 31586073]; KIF23 (IntAct) [PMID 20926688]; KLF12 (IntAct/BioGRID) [PMID 35140242]; KLF15 (IntAct/BioGRID) [PMID 35140242]; KLF16 (IntAct/BioGRID) [PMID 35140242]; KLF4 (IntAct/BioGRID) [PMID 35140242]; KNOP1 (IntAct) [PMID 20926688]; KPNA1 (IntAct) [PMID 20926688]; KPNB1 (IntAct) [PMID 20926688]; KRI1 (IntAct) [PMID 20926688]; KRR1 (IntAct/BioGRID) [PMID 20926688, 24981860]; LARP1 (IntAct/BioGRID) [PMID 19710015]; LARP7 (BioGRID) [PMID 26725010, 29845934]; LAS1L (IntAct) [PMID 20926688]; LBR (IntAct) [PMID 20926688]; LENG8 (IntAct) [PMID 20926688]; LHX2 (IntAct/BioGRID) [PMID 35140242]; LIN28A (IntAct/BioGRID) [PMID 33961781, 34816099]; LRPAP1 (BioGRID) [PMID 24981860].
RRP1B interacts with LRRC59 (IntAct) [PMID 19710015]; LSM1 (BIND/IntAct/BioGRID) [PMID 15231747]; LUC7L2 (IntAct/BioGRID) [PMID 19710015]; LUC7L3 (IntAct/BioGRID) [PMID 19710015, 23604122]; LYAR (IntAct) [PMID 17353931, 19710015, 20926688]; MAFB (BioGRID) [PMID 31822558]; MAGEB10 (IntAct/BioGRID) [PMID 28514442, 33961781]; MAGEB2 (BioGRID) [PMID 33961781]; MAK16 (IntAct) [PMID 20926688]; MAP3K14 (IntAct/BioGRID) [PMID 32707033]; MAPK14 (IntAct/BioGRID) [PMID 23602568]; MAST1 (IntAct/BioGRID) [PMID 32707033]; MATN2 (BioGRID) [PMID 27684187]; MCM3 (IntAct) [PMID 20926688]; MCM5 (IntAct) [PMID 20926688]; MCM7 (IntAct) [PMID 20926688]; MDN1 (IntAct) [PMID 20926688]; MECP2 (IntAct/BioGRID) [PMID 28514442, 33961781]; MEN1 (BioGRID) [PMID 35850772]; MGST3 (IntAct) [PMID 29568061]; MKI67 (IntAct) [PMID 19710015, 20926688]; MKRN1 (BioGRID) [PMID 32460013]; MMS22L (IntAct) [PMID 20926688]; MNDA (IntAct/BioGRID) [PMID 25665578]; MOV10 (IntAct) [PMID 20926688].
RRP1B interacts with MPG (BioGRID) [PMID 23537643]; MPHOSPH10 (IntAct) [PMID 20926688]; MRM1 (BioGRID) [PMID 29568061]; MRPS7 (BioGRID) [PMID 24981860]; MRTO4 (IntAct) [PMID 20926688]; MSH2 (IntAct) [PMID 20926688]; MSH6 (IntAct) [PMID 20926688]; MST1R (IntAct/BioGRID) [PMID 35384245]; MTF1 (BioGRID) [PMID 28416769]; MYBBP1A (IntAct) [PMID 20926688]; MYC (IntAct/BioGRID) [PMID 21150319, 30415952, 35013218, 36424410]; MYCN (BioGRID) [PMID 35013218]; MYO1C (IntAct) [PMID 20926688]; MYO3B (IntAct/BioGRID) [PMID 32707033]; NAT10 (IntAct) [PMID 20926688]; NCAPD2 (IntAct) [PMID 20926688]; NCBP1 (IntAct) [PMID 20926688]; NCBP3 (IntAct) [PMID 32960270]; NCL (IntAct/BioGRID) [PMID 19710015, 20926688, 27049334]; NCOA5 (IntAct) [PMID 20926688]; NEDD1 (IntAct) [PMID 19710015]; NEIL1 (BioGRID) [PMID 33961781]; NEK4 (IntAct/BioGRID) [PMID 25798074]; NFX1 (BioGRID) [PMID 31059266]; NGDN (IntAct) [PMID 20926688].
RRP1B interacts with NHLH1 (IntAct/BioGRID) [PMID 35140242]; NHP2 (IntAct) [PMID 20926688]; NIF3L1 (IntAct) [PMID 20926688]; NIFK (IntAct/BioGRID) [PMID 20926688, 34079125]; NIP7 (IntAct) [PMID 20926688]; NKRF (IntAct) [PMID 20926688]; NLE1 (IntAct/BioGRID) [PMID 20926688, 37689310]; NOC2L (IntAct) [PMID 20926688]; NOC3L (IntAct) [PMID 20926688]; NOC4L (IntAct) [PMID 20926688]; NOL10 (IntAct) [PMID 20926688]; NOL11 (IntAct) [PMID 20926688]; NOL6 (IntAct) [PMID 20926688]; NOL7 (IntAct) [PMID 20926688]; NOL9 (IntAct) [PMID 20926688]; NOLC1 (IntAct) [PMID 20926688]; NOM1 (IntAct) [PMID 20926688]; NONO (IntAct) [PMID 20926688]; NOP14 (IntAct) [PMID 20926688]; NOP16 (IntAct) [PMID 20926688]; NOP2 (IntAct) [PMID 20926688]; NOP53 (IntAct) [PMID 20926688]; NOP56 (IntAct/BioGRID) [PMID 20926688, 34079125]; NOP58 (IntAct) [PMID 20926688]; NOSIP (IntAct) [PMID 20926688].
RRP1B interacts with NPM1 (IntAct/BioGRID) [PMID 19710015, 20926688, 33961781]; NPM3 (IntAct/BioGRID) [PMID 20926688, 33961781]; NR2C2 (BioGRID) [PMID 30463901]; NSA2 (IntAct) [PMID 20926688]; NSRP1 (BioGRID) [PMID 24981860]; NSUN2 (IntAct) [PMID 20926688]; NSUN5 (IntAct) [PMID 20926688]; NTRK1 (BioGRID) [PMID 25921289]; NUDT21 (IntAct) [PMID 20926688]; NUMA1 (IntAct) [PMID 20926688]; NUP107 (BioGRID) [PMID 24927568]; NUP160 (IntAct) [PMID 20926688]; NUP205 (IntAct) [PMID 20926688]; NUP43 (BioGRID) [PMID 37689310]; NUP85 (IntAct) [PMID 20926688]; NUP98 (IntAct) [PMID 20926688]; NUPR1 (BioGRID) [PMID 32780723]; NUSAP1 (BioGRID) [PMID 24981860]; OASL (IntAct/BioGRID) [PMID 30833792]; OBSL1 (BioGRID) [PMID 24711643]; OGT (BioGRID) [PMID 32994395]; PABPC1 (IntAct) [PMID 20926688]; PABPC4 (IntAct) [PMID 20926688]; PABPN1 (IntAct) [PMID 20926688]; PAK1IP1 (IntAct) [PMID 20926688].
RRP1B interacts with PARP1 (IntAct/BioGRID) [PMID 19710015, 20926688, 34079125]; PCBP1 (IntAct) [PMID 20926688]; PCBP2 (IntAct) [PMID 20926688]; PCID2 (IntAct) [PMID 20926688]; PCYT1A (IntAct) [PMID 20926688]; PDCD11 (IntAct) [PMID 20926688]; PDLIM7 (IntAct) [PMID 20926688]; PDS5A (IntAct) [PMID 20926688]; PELP1 (IntAct) [PMID 20926688]; PES1 (IntAct/BioGRID) [PMID 20926688, 25825154]; PGAM5 (IntAct) [PMID 20926688]; PHB1 (IntAct/BioGRID) [PMID 20926688, 27025967]; PHB2 (IntAct) [PMID 20926688]; PINX1 (IntAct) [PMID 17353931]; PIP4K2A (BioGRID) [PMID 24981860]; PLEKHA4 (BioGRID) [PMID 31091453]; PNMA8A (BioGRID) [PMID 33961781]; POLR1E (BioGRID) [PMID 34079125]; POLR1G (BioGRID) [PMID 34079125]; POP1 (BioGRID) [PMID 24981860]; PPAN (IntAct) [PMID 20926688]; PPIE (BioGRID) [PMID 27684187]; PPP1CA (IntAct/BioGRID) [PMID 10637318, 19389623, 19710015, 20926688, 29764992]; PPP1CB (IntAct/BioGRID) [PMID 20926688, 27173435]; PPP1CC (IntAct/BioGRID) [PMID 20926688, 23080069, 24366813, 26186194, 27880917, 28330616 and 3 more].
RRP1B interacts with PPP1R10 (IntAct/BioGRID) [PMID 20926688, 24981860]; PPP1R3A (BioGRID) [PMID 24366813]; PPP1R7 (IntAct/BioGRID) [PMID 27173435]; PPP2R2D (IntAct) [PMID 20926688]; PRC1 (BioGRID) [PMID 31586073]; PRKACB (BioGRID) [PMID 36736316]; PRKAR1A (IntAct) [PMID 19710015]; PRKCA (BioGRID) [PMID 36736316]; PRKDC (IntAct) [PMID 20926688]; PRKN (BioGRID) [PMID 35509820]; PRKRA (BioGRID) [PMID 33961781]; PRMT1 (BioGRID) [PMID 34728620]; PRP4K (IntAct/BioGRID) [PMID 19710015]; PRPF19 (IntAct) [PMID 20926688]; PRPF6 (IntAct) [PMID 20926688]; PRPF8 (IntAct) [PMID 20926688]; PSKH1 (IntAct/BioGRID) [PMID 32707033]; PSMA5 (IntAct) [PMID 20926688]; PSMD10 (BioGRID) [PMID 19710015]; PSPC1 (BioGRID) [PMID 35271311]; PTBP1 (IntAct) [PMID 20926688]; PTBP2 (IntAct) [PMID 20926688]; PTDSS1 (IntAct) [PMID 20926688]; PTPN6 (BioGRID) [PMID 28675297]; PTPRD (BioGRID) [PMID 19710015].
RRP1B interacts with PUM3 (IntAct) [PMID 20926688]; PURG (BioGRID) [PMID 33961781]; PWP2 (IntAct) [PMID 20926688]; RAB11A (IntAct/BioGRID) [PMID 29568061]; RAB9A (IntAct/BioGRID) [PMID 29568061]; RACK1 (BioGRID) [PMID 35271311]; RAF1 (BioGRID) [PMID 36244648]; RALGAPA1 (IntAct) [PMID 19710015]; RALY (IntAct/BioGRID) [PMID 30021884]; RARA (BioGRID) [PMID 19710015, 33961781]; RBBP4 (IntAct) [PMID 20926688]; RBM12B (IntAct) [PMID 20926688]; RBM14 (IntAct) [PMID 20926688]; RBM28 (IntAct) [PMID 20926688]; RBM33 (IntAct) [PMID 20926688]; RBM34 (IntAct) [PMID 20926688]; RBM4 (IntAct) [PMID 20926688]; RBM42 (BioGRID) [PMID 35271311]; RBM8A (BioGRID) [PMID 35271311]; RC3H1 (BioGRID) [PMID 30209976]; RC3H2 (BioGRID) [PMID 30209976]; RCC2 (IntAct) [PMID 20926688]; RCL1 (IntAct) [PMID 20926688]; RCN1 (IntAct) [PMID 19710015]; RDH11 (IntAct) [PMID 20926688].
RRP1B interacts with RECQL (IntAct) [PMID 20926688]; REPIN1 (BioGRID) [PMID 24981860]; REXO4 (BioGRID) [PMID 24981860]; RFC2 (IntAct) [PMID 20926688]; RFC5 (IntAct) [PMID 20926688]; RHOBTB1 (BioGRID) [PMID 31871319]; RHOBTB2 (BioGRID) [PMID 31871319]; RHOV (BioGRID) [PMID 31871319]; RNF113A (BioGRID) [PMID 35819319]; RNF2 (BioGRID) [PMID 24457600]; RNF4 (BioGRID) [PMID 29180619]; RPF1 (IntAct) [PMID 20926688]; RPF2 (IntAct) [PMID 20926688]; RPL10 (IntAct) [PMID 20926688]; RPL10A (IntAct/BioGRID) [PMID 19710015, 20926688, 33961781]; RPL11 (IntAct/BioGRID) [PMID 20926688, 33961781]; RPL12 (IntAct) [PMID 20926688]; RPL13 (IntAct/BioGRID) [PMID 20926688, 33961781]; RPL13A (IntAct/BioGRID) [PMID 20926688, 33961781]; RPL14 (IntAct/BioGRID) [PMID 20926688, 26186194]; RPL15 (IntAct) [PMID 20926688]; RPL17 (IntAct) [PMID 20926688]; RPL18 (IntAct) [PMID 20926688]; RPL18A (IntAct/BioGRID) [PMID 20926688, 28514442]; RPL19 (IntAct) [PMID 20926688].
RRP1B interacts with RPL21 (IntAct) [PMID 20926688]; RPL22 (BioGRID) [PMID 33961781]; RPL23 (IntAct) [PMID 20926688]; RPL23A (IntAct/BioGRID) [PMID 20926688, 24981860]; RPL24 (IntAct) [PMID 20926688]; RPL26 (IntAct) [PMID 20926688]; RPL26L1 (BioGRID) [PMID 33961781]; RPL27 (IntAct) [PMID 20926688]; RPL27A (IntAct) [PMID 20926688]; RPL28 (IntAct/BioGRID) [PMID 20926688, 33961781]; RPL29 (IntAct) [PMID 20926688]; RPL3 (IntAct/BioGRID) [PMID 20926688, 33961781]; RPL30 (IntAct) [PMID 20926688]; RPL31 (BioGRID) [PMID 34079125]; RPL32 (IntAct) [PMID 20926688]; RPL34 (IntAct) [PMID 20926688]; RPL35 (IntAct/BioGRID) [PMID 20926688, 24981860]; RPL35A (IntAct) [PMID 20926688]; RPL36 (IntAct/BioGRID) [PMID 20926688, 33961781]; RPL36A (IntAct) [PMID 20926688]; RPL36AL (IntAct) [PMID 20926688]; RPL37A (IntAct) [PMID 20926688]; RPL4 (IntAct/BioGRID) [PMID 19710015, 20926688, 33961781]; RPL5 (IntAct/BioGRID) [PMID 19710015, 20926688, 35271311]; RPL6 (IntAct) [PMID 20926688].
RRP1B interacts with RPL7 (IntAct) [PMID 20926688]; RPL7A (IntAct/BioGRID) [PMID 20926688, 33961781]; RPL7L1 (IntAct/BioGRID) [PMID 20926688, 24981860]; RPL8 (IntAct/BioGRID) [PMID 20926688, 33961781]; RPL9 (IntAct) [PMID 20926688]; RPL9P7 (IntAct) [PMID 20926688]; RPL9P8 (IntAct) [PMID 20926688]; RPLP0 (IntAct/BioGRID) [PMID 19710015, 20926688, 33961781]; RPLP1 (IntAct) [PMID 20926688]; RPLP2 (IntAct) [PMID 20926688]; RPN1 (IntAct) [PMID 20926688]; RPP30 (IntAct) [PMID 20926688]; RPS10 (IntAct) [PMID 20926688]; RPS11 (IntAct) [PMID 20926688]; RPS12 (IntAct) [PMID 20926688]; RPS13 (IntAct) [PMID 20926688]; RPS14 (IntAct) [PMID 20926688]; RPS15A (IntAct) [PMID 20926688]; RPS16 (IntAct/BioGRID) [PMID 20926688, 35271311]; RPS19 (BioGRID) [PMID 33961781]; RPS2 (IntAct) [PMID 20926688]; RPS23 (IntAct) [PMID 20926688]; RPS24 (IntAct/BioGRID) [PMID 20926688, 34079125]; RPS26 (IntAct) [PMID 20926688]; RPS27 (IntAct) [PMID 20926688].
RRP1B interacts with RPS27A (IntAct) [PMID 20926688]; RPS3 (IntAct) [PMID 20926688]; RPS3A (IntAct) [PMID 20926688]; RPS4X (IntAct) [PMID 20926688]; RPS5 (IntAct) [PMID 20926688]; RPS6 (IntAct/BioGRID) [PMID 20926688, 29568061, 33961781, 34079125]; RPS6KA2 (IntAct) [PMID 20926688]; RPS6KA4 (IntAct) [PMID 20926688]; RPS6KA6 (IntAct/BioGRID) [PMID 32707033]; RPS7 (IntAct) [PMID 20926688]; RPS8 (IntAct/BioGRID) [PMID 20926688, 33961781]; RPS9 (IntAct) [PMID 20926688]; RRP1 (IntAct) [PMID 20926688]; RRP12 (IntAct) [PMID 20926688]; RRP15 (IntAct) [PMID 20926688]; RRP7A (IntAct) [PMID 20926688]; RRP8 (IntAct/BioGRID) [PMID 28514442]; RRP9 (IntAct) [PMID 20926688]; RRS1 (IntAct/BioGRID) [PMID 20926688, 33961781]; RSL1D1 (IntAct/BioGRID) [PMID 19710015, 20926688]; RTF2 (IntAct) [PMID 20926688]; SAP18 (IntAct) [PMID 20926688]; SART1 (IntAct) [PMID 20926688]; SART3 (IntAct/BioGRID) [PMID 28514442, 33961781]; SDF2L1 (BioGRID) [PMID 19710015].
RRP1B interacts with SDHA (IntAct) [PMID 20926688]; SEC61A1 (IntAct) [PMID 20926688]; SENP3 (IntAct/BioGRID) [PMID 20926688, 26511642, 33961781]; SEPTIN11 (IntAct) [PMID 20926688]; SEPTIN2 (IntAct) [PMID 20926688]; SEPTIN7 (IntAct) [PMID 20926688]; SEPTIN9 (IntAct) [PMID 20926688]; SERPINH1 (IntAct) [PMID 20926688]; SET (IntAct/BioGRID) [PMID 24981860]; SFPQ (IntAct) [PMID 20926688]; SHCBP1 (IntAct) [PMID 20926688]; SIRT6 (BioGRID) [PMID 34244565]; SIRT7 (BioGRID) [PMID 22586326]; SKP2 (IntAct) [PMID 20926688]; SLC22A11 (IntAct/BioGRID) [PMID 19710015]; SLC25A10 (IntAct) [PMID 20926688]; SLC25A11 (IntAct) [PMID 20926688]; SLC25A3 (IntAct) [PMID 20926688]; SLC25A4 (IntAct) [PMID 20926688]; SLC25A5 (IntAct) [PMID 20926688]; SLC25A6 (IntAct) [PMID 20926688]; SLTM (IntAct) [PMID 20926688]; SMARCA5 (IntAct) [PMID 20926688]; SMC5 (IntAct) [PMID 36373674]; SMNDC1 (IntAct) [PMID 17353931].
RRP1B interacts with SNRNP200 (IntAct) [PMID 20926688]; SNRNP40 (BioGRID) [PMID 37689310]; SNRNP70 (BioGRID) [PMID 29802200]; SNRPD1 (IntAct) [PMID 20926688]; SNRPE (IntAct) [PMID 20926688]; SNU13 (IntAct) [PMID 20926688]; SORT1 (IntAct/BioGRID) [PMID 26496610]; SOX15 (IntAct/BioGRID) [PMID 35140242]; SOX2 (IntAct/BioGRID) [PMID 35140242]; SOX6 (IntAct/BioGRID) [PMID 35140242]; SPEN (IntAct) [PMID 20926688]; SRP14 (IntAct/BioGRID) [PMID 19710015, 20926688, 33961781]; SRP19 (BioGRID) [PMID 35271311]; SRP68 (BioGRID) [PMID 35271311]; SRP72 (IntAct/BioGRID) [PMID 20926688, 35271311]; SRP9 (BioGRID) [PMID 35271311]; SRPK1 (IntAct/BioGRID) [PMID 32707033]; SRPK2 (IntAct/BioGRID) [PMID 26167880, 32707033, 33961781]; SRPK3 (IntAct/BioGRID) [PMID 23602568, 32707033]; SRSF1 (IntAct/BioGRID) [PMID 19710015, 20926688, 23604122]; SRSF10 (IntAct) [PMID 20926688]; SRSF6 (IntAct/BioGRID) [PMID 19710015, 20926688, 33961781]; SRSF7 (IntAct) [PMID 20926688]; SSR3 (IntAct) [PMID 20926688]; SSRP1 (IntAct) [PMID 20926688].
RRP1B interacts with SSU72 (IntAct) [PMID 20926688]; STAT1 (IntAct) [PMID 20926688]; STAU1 (IntAct/BioGRID) [PMID 19710015, 29395067]; SUPT16H (IntAct) [PMID 20926688]; SURF4 (IntAct) [PMID 20926688]; SURF6 (BioGRID) [PMID 33961781]; SYK (IntAct/BioGRID) [PMID 32707033]; TAB1 (IntAct) [PMID 19710015]; TACO1 (BioGRID) [PMID 24981860]; TARBP2 (BioGRID) [PMID 24778252]; TARDBP (IntAct) [PMID 20926688]; TBL3 (IntAct) [PMID 20926688]; TBX5 (BioGRID) [PMID 35182466]; TECR (IntAct) [PMID 20926688]; TEX10 (IntAct) [PMID 20926688]; TFAM (BioGRID) [PMID 24981860]; TGOLN2 (IntAct/BioGRID) [PMID 29568061]; THOC2 (IntAct) [PMID 20926688]; TIPARP (BioGRID) [PMID 35439318]; TLX2 (IntAct/BioGRID) [PMID 35140242]; TMEM33 (IntAct) [PMID 20926688]; TNFRSF1B (BioGRID) [PMID 33961781]; TOMM22 (IntAct/BioGRID) [PMID 29568061]; TOP1 (IntAct/BioGRID) [PMID 19710015]; TP53 (BioGRID) [PMID 23443559, 32807901].
RRP1B interacts with TRA2B (IntAct) [PMID 20926688]; TRAP1 (IntAct) [PMID 20926688]; TRIM28 (IntAct/BioGRID) [PMID 19710015, 20926688, 25092915]; TRIM31 (BioGRID) [PMID 34650049]; TRIM67 (BioGRID) [PMID 36215168]; TRIP4 (BioGRID) [PMID 27684187]; TRIP6 (IntAct) [PMID 20926688]; TRMT112 (IntAct) [PMID 20926688]; TSPO (IntAct) [PMID 20926688]; TTK (IntAct) [PMID 20926688]; TUBA1B (IntAct) [PMID 20926688]; TUBB (IntAct) [PMID 20926688]; TUFM (IntAct) [PMID 20926688]; UBE2O (BioGRID) [PMID 36273042]; UBR5 (BioGRID) [PMID 33777788]; UFL1 (BioGRID) [PMID 32807901]; UHRF1 (IntAct) [PMID 20926688]; URB1 (IntAct) [PMID 20926688]; URB2 (IntAct) [PMID 20926688]; USP14 (BioGRID) [PMID 30425250]; USP48 (IntAct) [PMID 20926688]; UTP11 (IntAct) [PMID 20926688]; UTP14A (IntAct) [PMID 20926688]; UTP15 (IntAct) [PMID 20926688]; UTP18 (IntAct) [PMID 20926688].
RRP1B interacts with UTP20 (IntAct) [PMID 20926688]; UTP4 (IntAct) [PMID 20926688]; UTP6 (IntAct) [PMID 20926688]; VDAC2 (IntAct) [PMID 20926688]; VDAC3 (IntAct) [PMID 20926688]; VIRMA (BioGRID) [PMID 29507755]; VMP1 (IntAct/BioGRID) [PMID 30833792]; WDR12 (IntAct) [PMID 20926688]; WDR3 (IntAct) [PMID 20926688]; WDR36 (IntAct) [PMID 20926688]; WDR43 (IntAct) [PMID 20926688]; WDR46 (IntAct) [PMID 20926688]; WDR74 (IntAct) [PMID 20926688]; WDR75 (IntAct) [PMID 20926688]; WDR82 (IntAct) [PMID 20926688]; WWP2 (BioGRID) [PMID 31048545]; XAB2 (IntAct) [PMID 20926688]; XPO1 (IntAct) [PMID 20926688]; XRCC6 (BioGRID) [PMID 30585729]; XRN2 (IntAct) [PMID 20926688]; YAP1 (BioGRID) [PMID 27684187]; YBX3 (IntAct/BioGRID) [PMID 19710015]; YTHDC1 (IntAct) [PMID 20926688]; YY1 (IntAct) [PMID 20926688]; YY2 (IntAct) [PMID 19710015].
RRP1B interacts with ZBTB11 (IntAct) [PMID 20926688]; ZBTB2 (BioGRID) [PMID 33301849]; ZC3H10 (BioGRID) [PMID 33961781]; ZC3H11A (IntAct) [PMID 20926688]; ZC3H18 (BioGRID) [PMID 29298432]; ZC3H3 (BioGRID) [PMID 33961781]; ZC3HAV1 (IntAct) [PMID 20926688]; ZFR (IntAct) [PMID 20926688]; ZNF326 (IntAct) [PMID 20926688]; ZNF330 (BioGRID) [PMID 34079125]; ZNF346 (BioGRID) [PMID 33961781]; ZNF668 (BioGRID) [PMID 33961781]; ZNF692 (BioGRID) [PMID 33961781]; ZNF740 (IntAct) [PMID 20926688]; ZNF785 (IntAct) [PMID 20926688]; ZRANB1 (BioGRID) [PMID 35944360].